# CAMK2A (calcium/calmodulin dependent protein kinase II alpha)

Organism: Homo sapiens
Source: KEA3, STRING library
Content: functional partners from STRING

Associated proteins (1769):
SLITRK1, MPP7, SYT11, DBX2, GPR12, GNAI2, HEPACAM, CHRNB2, LY6H, SCN3B, SUMO4, RCHY1, C2CD4C, PABPC1L2B, DPP6, OPRL1, AKAP9, MAP2K1, ADCY8, GABRD, IGSF21, HCN4, GAP43, KCND3, DEAF1,
CACNG7, SLC6A7, HRH1, IGF1, ACAD11, NDRG2, HSPB2, CELF4, SCN2B, CSDC2, OXTR, TSPAN7, NTNG1, UBE2Z, FXR2, KCNC4, ITGB1, NOL4, GRID2, FGF3, GPM6A, HBS1L, EGFR, PSMG2, NRAS,
UCHL1, SH3GL2, CTNNA1, UBE2R2, ITGB3, DCTN1, PRKAR2B, NRGN, DSP, GRM4, SCAMP1, GRIK2, POU3F3, CIB3, ANK1, LBR, NOS3, GDAP1L1, CNTN3, DAO, NTF3, ATF1, NACAD, CALML3, PHYHIPL,
UBE2I, NRG3, VSTM2L, ITPR3, FKBP8, UBE2N, PLCB2, CAPZA1, UNC80, VWF, CALML5, PTK2B, CA11, DMPK, FAT2, HDAC4, LRRK2, NDRG4, ADRA1B, CC2D1A, ZFP28, GRIN2C, NPTX1, RNF157, ASPNAT,
RORB, ADORA1, MYBPC1, FGF14, TDO2, ZBTB21, MICAL2, SCN9A, ADCY7, FAM163B, CFC1, LAMP5, CHN2, ORAI1, UBA3, GAD1, ATXN2, ENHO, CRHBP, NONO, LRRN3, KCNJ12, PNMA8A, MAP2K6, TMEM59L,
TTBK1, GAPDHS, SYT2, SYNDIG1L, CERS1, WDR17, ARR3, FOXN3, KCNJ4, JPH3, DBNL, CDK17, NRCAM, FBN3, CCDC177, OGT, RABEPK, ACTG1, PAFAH1B1, GJC2, NEURL1, SH3GL3, CLSTN1, SORBS2, CHP1,
UBA2, TAC1, HAPLN4, CDC42, ARHGDIG, PCDHGC4, GRIN3B, TNNC2, CASP2, MYOM3, KIF1A, PTPRR, GLE1, FOS, HPCA, CDC5L, RAP1A, FOXO3, INSR, NTRK3, DVL2, NPAS4, KIF3C, MAP3K21, TRAPPC4,
GMEB1, MYL12A, RUNDC3A, SLC11A2, KIAA1549L, LONRF2, RAPGEF4, CACNA1C, EFNA5, KRAS, TMEM196, TYR, SYT3, STXBP1, GOLGA7B, NLGN3, RHBDL3, ATP1B2, TRIM67, PNCK, RIPK4, HTR1A, PSMA2, KAZN, SYN3,
EPS8L2, MAGI2, CAPZB, NCAM2, ASTN1, ABCA2, CDK7, AKT1, PICK1, PRR35, MEPE, THEM4, MATN2, EPHB6, NTM, ITPR1, DCTN4, HBM, IGSF9, PDE4DIP, ATP2A1, GNAL, CRB2, CDC42BPG, CALB1,
UBE3B, GNA15, C1QTNF4, SLC32A1, MAP3K9, LIN7B, SLCO1C1, ITPKB, PLCG2, CAPN9, RHO, CABP4, PCSK2, SLIT3, PRDM10, FASLG, CAPN2, PDE1C, LGI2, SMAD2, FLNA, HDAC2, PRMT8, HTR2C, CADM3,
PCLO, CARTPT, ATP13A2, SGIP1, HS3ST4, TMEM145, GPR61, GABRB2, CRYAB, PDE4D, EPHA3, SDC2, CREBBP, POU4F3, SYT5, GLUL, EFCAB9, PLCXD3, EGR2, DNAJC2, RAB3C, GRM5, TUBB2B, LRRC4B, P2RX4,
CLXN, MEF2C, APP, CREB1, KCNA4, APBA1, ATP1A3, CHRM2, MYT1L, ARVCF, LIMK1, RXFP1, PRKAR1B, RRAS, DNPH1, AGAP10P, CNKSR2, RESP18, GUCA1A, SYNDIG1, CUX1, KPTN, TMOD2, UBA7, CDCA8,
COX18, RSPO2, CCT5, SMTNL2, MSTN, PCP4L1, PPP1CB, GHRH, DRP2, OMG, TMEFF2, RPRML, STMN2, LRFN5, SLC4A10, SLC8A2, NECTIN3, RPL22, ITPKC, DRD1, ACTB, AP2A2, NWD2, BACE1, IGBP1,
GLRA2, MARCHF4, CPEB3, ZNF500, PYGM, MRPS27, GNG3, LRFN2, STX11, UBE2D1, IQGAP1, BARHL2, FNDC9, RPS12, NF1, WNT9A, KCNT1, SLN, EP300, ELFN2, PDCD6IP, PRKCA, MALRD1, SCN7A, DISP2,
LMO3, GNA11, NAP1L2, SYNPR, KCNA1, NSF, GPR62, ATP6V1G2, GPIHBP1, SORCS3, PRRT2, ACTL6B, CAMK1, CHGB, CTNNAL1, ATP6AP1, ASIC2, VARS1, KCNMA1, SCN10A, KIF5A, CA10, SNPH, TM7SF2, ACTN3,
CARD11, APOD, CIB1, ZDHHC22, EFCAB6, CACNG5, FAM135B, SPTBN2, MAGI3, ANKS1B, LOX, FBXL16, DRD5, CDC20B, BDNF, LRP1B, BMPR1B, PARP1, NR5A1, MYO6, DBI, CHMP5, CAMK1G, ZBTB32, PIANP,
SNAP91, HCRT, LDB3, EFCAB3, SPDYA, BCL11B, SRC, SCN1A, MAP2, AGAP1, CDC42BPB, CLIP1, SEC14L5, FEZ1, ACTN2, GLB1L2, HDAC5, KSR2, FAIM2, NKAIN2, ST18, FNBP1L, CREB3L4, CSNK1A1, FRK,
RFX2, CACNG1, GRM6, SCD5, CALN1, DCLK1, ZNF606, CACNA1S, IFNGR2, SQSTM1, DIPK1C, SYT13, POLR2C, PSMC5, CYFIP1, SIPA1L1, PRKCB, EIF4G1, PDE3B, PIK3CD, CNIH3, NEGR1, NEK2, DRD4, LRGUK,
GSE1, CABP7, MECP2, ATP13A5, PRR18, PIK3CB, HAP1, B3GALT2, CARD14, ETS1, PTK7, PAK3, MYOZ1, TTYH1, PALS1, TTC9B, FXR1, NCALD, ACTN4, PPP1R9B, PYDC1, VWA5B2, CACNB1, UBE2D3, SPARCL1,
CDKN2D, SPECC1L, SLITRK2, EPHB4, EPHA7, SAE1, ASPA, GABBR1, PTPRN, PARP4, HCN3, GABRA1, SCN3A, SPTBN5, GABRG2, STAU2, SYN1, SERTM1, ARMCX1, KCNA7, PEX2, LRRC4C, AGAP4, SCN1B, MYL10,
NFIB, ADGRB3, FGF1, FAM131B, WDR13, CACNG4, LIMA1, CCDC184, IGSF9B, RIMS4, GRIN2B, SUMO2, CNP, RCVRN, PRKCZ, SLC24A3, TUBB2A, VSNL1, UBE2D4, ITGB2, GPR158, FRMPD4, HES1, TUBA1A, SNCA,
ATP2B3, RELN, DCTN2, TMEM179, CAMK1D, RIT2, CARNS1, AKAP7, RNF112, GPRC6A, ITPR2, NECAP2, NELL2, ATP2B4, SRF, IP6K3, GPR22, SNAP25, EPHB3, CAPN6, RFX4, TESC, BRINP2, DLGAP3, HIF3A,
TNIK, GPR88, HGFAC, PRKACB, DACH2, TRIM2, PCDH8, ESR1, ELMOD1, PIK3CG, TGFB1, EPHB1, BRINP1, YES1, MAP3K11, MAPRE3, SIM2, KCNC2, SLC1A1, MPP4, S100B, LCK, TIAL1, MAPK7, GSR,
HTR5A, NTN1, CAMK2D, LRRC3B, MAP3K7, MAPKAPK2, CYP46A1, PNMT, STK24, SPTBN1, PPP2R5D, NXPH1, MAPK12, INS, PRKAG3, CHAT, PSD2, GZMM, RBFOX1, CNR2, ATF2, AP2A1, CACNA2D4, BRAF, TBR1,
PRKAR2A, CYLD, SAMD14, VSTM2B, KCNH1, CLTCL1, BCAN, SYNPO, NTSR1, THRA, ARHGAP12, SCNN1A, GIT1, CABP2, GP5, CHN1, PTBP2, PEX5L, CELF3, NCS1, CPSF6, TAS1R1, CYCS, FYN, ELAVL3,
JPH1, PPFIA3, LNX1, TBL1X, TCAP, UNC45B, SEPTIN4, UBLCP1, FKBP3, SV2A, SRRM4, CMTM5, OPA1, FN1, UBE2U, STX4, TAS1R3, KCTD8, CSRP1, MMGT1, LRRFIP1, NXPH3, SYNE1, TAS1R2, AMER2,
CDK4, CLEC2L, MMP7, IGF1R, FGF13, KRT18, PTK2, RTP5, NPAS3, AQP4, UBE2T, ATP13A3, PRKAR1A, AMPH, SCRT1, CDC20, GABRA5, KIF17, FZD1, PPP1R2, PCM1, CTNNA2, TEN1-CDK3, NEFL, PPP1R8,
FGF2, KCNAB1, MAP2K7, RYR2, KLB, RRP7A, CHGA, TRRAP, PLK5, FGF21, NAP1L5, KRT31, TMEM151B, CABP5, SSBP2, GDNF, LGI1, CSPG5, TRPM3, NGFR, MYL2, MPP1, SEZ6L, STMN1, CNTNAP4,
CREB3, CRHR2, TEX2, KCNC1, CTXN3, NIM1K, GAS7, LRRC4, CCKBR, HRH3, CRB1, PLCH2, TMEM278, PAIP1, CAPN11, GAD2, NLGN1, SNX16, TTLL7, CSNK1G2, TONSL, DLL4, TRAM2, NPAS1, FLII,
ALB, KCNQ2, CACNA1A, KCNS1, APBA3, MIB2, AGAP5, MAPK8IP2, ATP2B2, ABL2, ST8SIA3, NEFH, NGF, UNCX, NTSR2, CCK, NPS, BSN, DYNLRB1, MBP, UBE2L3, PALS2, HHATL, KCND2, PPP3R1,
UBE2D2, SHISA7, TACR2, NFKBIB, NCAN, RAP1B, CDKL1, KSR1, SYT1, GDF1, STX1B, NFKB1, NPTX2, SARM1, NEK6, PKIA, DMAC2L, RALYL, MEF2A, KCNH8, CDK2, CAPN8, CCNA1, SLC40A1, SNCB,
SIM1, RAB40B, MYRIP, KCNK9, IRAK4, TIMD4, PNMA3, CACNG8, PAQR6, SPATA21, SCN8A, KCNB1, OR2L13, CHD5, ADRA1A, RIMS3, ADCY5, DLL1, MCHR2, CTNNB1, SPECC1, TTC5, NAPB, AXIN1, JPH4,
LRRC7, IQSEC3, OTUD7A, SLC1A2, CDH20, SORBS1, EPAS1, SLC24A2, TRPC6, GRIN3A, KCNH6, TAFA1, UBA5, GRIN1, PDZD11, CIB2, MTURN, SEMA6D, ZNF432, MOG, DGKI, VSTM2A, TUBG2, MAP1B, STMN4,
DST, HES5, CHRM4, PNMA8B, TMEM130, SAMD11, COIL, CLVS2, HOMER1, APOE, KCNF1, ADORA2A, KCNIP4, SHC3, GRIK5, RIMBP2, GABRR3, NKX6-2, CYBB, SEMA6A, MAG, SLC6A3, GUK1, CYFIP2, OLFM3,
ZNF862, PLPPR5, CREB3L2, IKBIP, GRM2, FLNB, TTLL12, SOHLH1, KCNH5, PRKCE, ELAVL4, TRPV1, STK32A, ARHGAP33, LRRTM1, EZH2, EFCAB11, UBE2S, GPR27, HMGCLL1, USP32, SLC7A14, PARP3, GPR6, DIRAS1,
DMD, ADCY6, KLC4, DNER, LGI3, AMER3, NOTCH1, ELAVL2, LHB, MAPK11, DICER1, NEURL1B, MS4A3, OPN4, RYR1, FABP3, DGKZ, CREB5, MAPKAPK3, EPHA4, CACNB4, CRMP1, UNC13B, PLCB4, RGS4,
RIPK3, GALNT17, GRIP1, PAK1, SPPL2C, KCNH2, AIF1L, OPALIN, LRTM2, MAPK6, TP53, NEFM, ZIC1, UBE2A, MIB1, APC2, CLSTN2, PHYHIP, EFCAB7, SCN2A, LRRTM2, CACNA1E, CPLX2, CHRNA4, ADCY4,
ERICH3, UBE2E3, DVL1, YWHAZ, UNC5C, NDUFB10, GRIA4, CREB3L1, CHP2, TMEM235, YWHAG, PPM1F, GALNT9, SPTBN4, PIK3C3, PGBD5, YWHAB, MAP2K2, DYNC1I1, CCDC85A, ADARB2, GPHN, ADCY1, RBFOX3, UNC13A,
RAB6B, ELAVL1, ATPSCKMT, RBFOX2, WDR38, ITGB8, DIRAS2, MYOM2, EEF1A2, DCX, KCNQ3, CACNA1F, MAGEE2, KCTD16, PABPN1L, MMD2, EIF4E, PURA, CLCA4, ARHGAP32, PDE4C, FAM181A, EEF2, ATP6V1E1, ARHGAP39,
ARRB2, CDK5R2, GRM7, NAE1, FAM107B, MAPK3, LGI4, TSC1, HSP90AA1, CALY, SVOP, GRINA, CABP1, GJD2, RIMS1, UBE2B, EPS8L1, PRKN, STX2, PTGDS, MOS, PIK3CA, RACGAP1, KIAA0513, VWC2L,
GRM1, NELL1, CAMKK1, OR14I1, MAPK1, CDH13, ATP1B1, MDGA1, UBE2O, UNC79, LRRTM3, BLK, OLIG2, DRD3, SMTNL1, ADCY3, DMRTC1B, ACTN1, GPR173, MYL9, KLC1, LMAN1L, RPH3A, CHST1, PDE4B,
CACNA2D1, SV2B, CHRNA7, PUM3, DCLK2, MT3, KCNJ9, PRICKLE1, CACNB3, KALRN, PAK4, GRIN2A, CNTN5, DNM1, SLC22A6, DYNC1H1, CADPS, DNAJC6, OR4N5, CDK5, UBE2E2, PIRT, MRPL22, GRM8, PATJ,
EGR1, BTG2, RAP1GAP, LIN7C, KRTAP19-3, TRMT9B, NAA38, DAPK2, SSTR4, RPS6KB1, SYNGAP1, CACNA1G, LYNX1, PLP1, NEUROD6, EFCAB13, MAP1A, PHACTR3, WNT5A, CASKIN1, CADM2, SHANK2, CNGA3, ACKR1, PRKACA,
MCHR1, NECTIN1, NTRK2, NLGN4X, KRT222, CALM3, FEV, TH, CTNNBIP1, HNRNPK, PPP3CA, MAPK10, GPR26, HPCAL4, SCG2, FNDC5, DCTN6, SIPA1L2, GPR180, FHL5, PPP1R9A, HTR2A, CAMK2N2, MDM2, DLG1,
GFRA2, ATF6B, PLEKHB1, RCAN2, IFNG, DLG5, MARCKS, GLRB, DPYSL5, CACNA2D3, EFNB3, APLNR, PPP1R18, XKR7, ZIC4, UBE2QL1, SYT4, PURG, PPP2R2B, CDC34, SST, BRSK2, CAMKV, BHLHE22, NFATC2IP,
MYL12B, SLITRK3, SNED1, SLC6A1, MATN4, GPS1, PRKAA2, NTNG2, HEPN1, RAD23A, BRSK1, ANKRD34C, KNCN, EIF4G3, STX19, MATK, CDK5RAP1, SMTN, LYN, SYNJ1, SYNGR1, NOS1, NMNAT2, SULT4A1, VWC2,
OPRD1, POTEF, TRPC3, AKAP5, CHD7, STK38, NEUROD1, DLG2, CACNA2D2, APBA2, ACTR1B, KCNS2, AP5B1, UBE2W, CREB3L3, CACNG2, RGS14, TCF7L2, MTOR, DDN, TNNT2, HTR1E, SLC17A7, ITGB6, IFNGR1,
ERBB2, AGAP2, MYL7, CIB4, NCAM1, CRYM, TMOD1, DISC1, DUSP1, ABLIM2, CPEB1, NTRK1, ATP2A2, PDYN, OCM2, GABRA2, ZFP14, B3GAT1, CAPN1, CELF5, SYPL2, UBE2J1, CDKL2, CTNND2, CRIP3,
CALCA, BAALC, TCEAL5, CDH22, DZANK1, PTPRZ1, BRD4, CARF, CETN1, CAMK2N1, MAPT, FXYD1, STIM2, CORO2B, BIRC6, TNNI3K, MEF2D, RTN4, SRCIN1, GAS2, SLIT1, SPHKAP, MYCBP2, CDK15, CBLN4,
CPLX3, CNTN2, MMD, EPB41L1, RAB3A, NRSN2, AXIN2, EPB41, GAPDH, TUBA8, RTN1, PDZRN4, DPP10, DLG3, ASXL1, JAKMIP3, CALML4, PCP4, CEND1, HMGB3, EPHA10, GRIN2D, DYNC1LI1, ANAPC11, NFASC,
CALM1, UBE2L6, EPHA1, HCN1, LRRK1, NEK7, KIF1B, CTXN2, ABCC8, FSTL5, GABRG1, PLPPR2, LRRFIP2, VAMP1, PACSIN1, CDH10, SCAMP5, MAP2K5, GRIA3, NRXN3, CACNB2, ATP8A2, CPE, NYAP1, EIF4G2,
HIC2, CASR, MPP2, HIF1A, SPOCK3, MAPK15, AKAP6, HOMER2, EMX1, SLC5A11, PDZD4, HIVEP2, STIM1, SMIM43, MICAL3, DGKB, LCNL1, VIP, DRD2, CACNA1I, SOD1, STK25, WSCD2, SERPINE1, SYP,
EGR4, EGF, ARPP21, SCGN, OLFM1, TMEM151A, GSTK1, HIPK4, SYN2, LHFPL4, PAK2, STXBP5L, FUT9, FGF11, ARC, PARP2, SLC8A1, SAG, ATP2A3, RGS8, PPP2R5A, ZNF490, FRRS1L, CLIP3, ANKRD23,
CAMK2B, CPNE9, CDC25C, ATP6V1E2, HSF1, HCK, ITGA2B, PPP1CC, TNNI2, PPFIA1, NCKAP1, SOWAHA, GUCA1B, ROCK1, SPOCK2, EXTL1, SPMIP9, CBLN1, CDK16, SIPA1L3, SLC6A17, SLC8A3, JAK1, PPP2R2C, SFRP2,
PRRT1, MYL6, ROCK2, RIPPLY2, ENC1, ANO3, GABRB1, ATP1A2, MAPK4, EPHB2, CHRM1, GPR37, CNTNAP1, ADCY2, ERCC6L, PTGER3, VAMP2, PLAA, CNDP1, COQ5, GNAQ, EPHA5, CALM2, MPP3, RPL10A,
SLC12A5, NKRF, FBN2, FOXG1, EPHA6, CNR1, CACNA1D, TYRO3, ITGB7, OPCML, STAT1, TCF7L1, CAPZA2, ARHGEF17, ATF4, MAPK13, CASK, PTPN5, RFPL1, CHD8, HAPLN2, ERMN, KCNK4, VCL, CXCL12,
NPY, DUSP26, ABCG4, NFKBIL1, TRIM3, ZCCHC12, GRIK1, PDZD2, MYL5, FBN1, INA, MC4R, PCDHGC5, MAP3K10, NALCN, GNAO1, JAK2, PVALB, ITPKA, HPCAL1, TCEAL2, PPP2CA, CD2AP, SEPTIN5, TENM1,
SRA1, CLDN11, GPRC5B, GRIA1, RIMS2, STX1A, KCNIP1, ADAM11, CAPN5, ATCAY, ITGB1BP1, IKBKB, INSRR, TAGLN3, CNTFR, CHRM5, CLCN3, AGAP3, RGS7BP, CRHR1, NPY5R, CALB2, MYL4, DLGAP4, GJB6,
FSTL1, MRAP, GSK3A, SH3GL1, ETNK1, CDK3, POU4F1, KCNH7, SLC5A7, CACNG6, PHACTR2, ADCYAP1R1, KLHL1, PDE2A, PTTG1, KCNH3, PENK, RIPK2, GPM6B, PPFIA4, NTF4, CNTN6, MPPED1, TCF7, APLP1,
SLC30A3, RGS11, CDK18, CTNNA3, UNC5A, TXNL4A, CETN3, FLNC, PSD, CAV1, CLSTN3, ETNK2, FAM107A, SCN4B, NGB, PRKACG, NGEF, CPNE6, PPP1R1B, NRXN1, FMR1, AKT3, GFAP, CHRM3, HTT,
ANK2, PLCB3, GRIK3, NLK, PDC, EPHA8, LINGO1, CASP3, MYT1, CREG2, NR3C1, TMEM132C, GSK3B, HRAS, STK26, SHANK1, PDE3A, AIF1, ANKIB1, WNT1, ATG7, EPS8, MOB3C, PCDH9, MYL6B,
MYL1, EDNRB, ATP6V0A1, DLK1, SLC6A5, FXYD7, UBA1, IPMK, CLCN4, A1BG-AS1, ANO4, ADCY9, FGF12, AP3B2, NFAT5, CRH, RGS7, TBL1XR1, SIN3A, RAB3B, OLIG1, PLA2G4E, ETNPPL, AVPR1B, NINL,
MMP3, SRGAP3, RASGRF2, AGAP6, ACVR1C, SUMO1, GSTM5, RYR3, PMP2, AGAP14P, CARD10, CDK14, GABBR2, RASGEF1C, PLCG1, LIN7A, CACNA1B, RASD2, SEPTIN3, PRKCG, MYL11, ZMYM1, DYNLRB2, CHL1, DISP3,
SUMO3, CPLX1, CORO6, TNNC1, MAPK9, NT5C1A, NES, OXT, ZNF536, KCNJ10, ATP13A4, PPP3CC, AK5, PPP3R2, UBE2C, TCEAL7, PTPRT, KCNN3, NUAK1, CAPN3, PTK6, ACSL6, TRIM9, TMEM178A, UNC13C,
NOS1AP, NPTXR, GABRA4, CBLN3, CLCA1, DMAC2, PIK3R2, BARHL1, RASGRF1, DGKG, ANK3, DLGAP1, JUN, KIF5C, CAMK4, NECAB1, FBXO43, DPYSL2, UBA6, MAP2K3, PDE1A, MAP2K4, NBR1, DLG4, EDIL3,
ALDH1L1, PDIA2, BIN1, GRID1, ASIC3, CSRP3, GNAI1, CSK, TPPP, HECW1, FZR1, DLK2, MAPK8, TNR, GUCA1C, MUSK, CEBPB, SLC17A6, ENO2, GMEB2, WFS1, EPS8L3, TCEAL6, PPP1CA, DRC8,
PLG, MYL3, GRIK4, STX3, CCND2, GRIA2, PPFIA2, PKMYT1, DVL3, RIC8B, CDK6, NPBWR2, SLC25A18, JAKMIP1, KNDC1, YWHAQ, ZNF365, DAAM1, TENM2, EEF1A1, SCN4A, C1QL2, DTNA, MLC1, NETO1,
NEUROD2, MOBP, ARHGAP45, GABRA6, KCNIP3, LSAMP, DYNC1LI2, PRKX, POU4F2, HYAL3, MPDZ, TANC1, MAPK14, GABRQ, ERBB4, PGAM4, MAP6, PDE4A, PPP3CB, UBE2G1, CDC42BPA, JPH2, DNM3, KIAA2012, EIF4E1B,
DLGAP2, NRN1, ZBTB39, SLC22A17, PSEN1, KCNIP2, NRXN2, KLHDC3, FAM43B, SLC39A12, KPNB1, AVPR1A, IPCEF1, CALML6, NLGN2, MOCS3, KCNA2, PTPRD, PUM2, ADRA1D, UBE2E1, TRIL, EPHA2, CAMK2G, HCN2,
DOCK3, CETN2, CBLN2, ASIC1, GRM3, GABRB3, CACNA1H, DOC2B, SCG3, POMC, GPR37L1, THY1, CUX2, CNTN1, SCN5A, TUBB4A, GNG13, OCM, LIMK2, NOTCH4, EYS, SHISA6, MAFB, CIT, SPTB,
VEGFA, CDK1, SLC1A3, BMPR2, PLCB1, UBE2K, CNIH2, FSHB, ATXN2L, DNAAF2, CDK5R1, ARRB1, AKT2, MCF2L, APBB1, ACAN, ST8SIA5, C1QL3, CACNG3
